microRNA set: Mtss1l
Species: Mus musculus
Database: miEAA, miRTarBase mature

microRNAs (4):
mmu-miR-136-5p, mmu-miR-301b-3p, mmu-miR-15a-5p, mmu-miR-7b-5p
